Organism: Rattus norvegicus
Source: Gene Ontology annotations
Aspect: biological process
Evidence codes: IEA electronic annotation; ISO sequence orthology; ISS sequence or structural similarity

Genes annotated directly (6):
- Lmod1 (leiomodin 1): involved in, ISS; ISO
- Inf2 (inverted formin 2): acts upstream of or within, ISO
- Lmod2 (leiomodin 2): involved in, ISS; ISO
- Diaph3 (diaphanous-related formin 3): acts upstream of or within, ISO
- Lmod3 (leiomodin 3): involved in, IEA; ISO
- Diaph1 (diaphanous-related formin 1): acts upstream of or within, ISO

Genes annotated directly: involved in, IEA (4):
Spire2, Fmn1, Fmn2, Spire1

Further genes annotated to more specific terms (16):
Arpc1a, Arpc5, Arpc3, Arpc4, Trim27, Actr2, Arpc2, Iqgap2, Actr3, Arpc1b, Magel2, Arpc5l, Washc1, Whamm, Jmy, Wipf3

GO term: actin nucleation
The initial step in the formation of an actin filament, in which actin monomers combine to form a new filament. Nucleation is slow relative to the subsequent addition of more monomers to extend the filament.
Identifier: GO:0045010
Synonyms: actin filament nucleation
Parent terms: is a actin filament organization
Child terms with annotated genes: Arp2/3 complex-mediated actin nucleation (16); 'de novo' actin filament nucleation (1)
